Organism: Homo sapiens
Source: Enrichr library Rummagene signatures
Set type: gene sets mined from supplementary tables of open-access papers
Resource: https://rummagene.com/

Labelled up (169):
PSMB8, CHSY3, TF, ISG15, NNMT, TFRC, BLOC1S1, AKR1C2, TOP2A, MKI67, ACP5, SIAE, CIAO2B, GBP1, IFI44L, CNTNAP1, ATF7IP, GBP2, NAGLU, EPN2, KIF11, GLA, SH3BP5L, ECI2, TCEAL5,
AKR1C3, CARMIL1, IGFBP5, RRM2, OAS2, RIGI, PML, IDUA, NES, OASL, MACF1, TAP1, CSTB, IFI44, SAMD9L, TUBB2B, KRT1, GBP3, MTAP, IRF9, TRIM9, ITGB3, DCLK1, AGTRAP, MCM7,
SERPINI1, TREX1, OAS3, DKK1, ECE1, IFIT3, GATM, CPVL, PAPSS2, KRT9, AK4P3, HMGCS1, SLC4A4, AKR1C4, AK4, NMRK1, MCM6, SP110, TPM4, SDCBP, TAPBP, ANXA2P2, ATP6V0C, LGALS3BP, BCAR3,
NT5E, THY1, PLAT, SERPINE1, SHFL, SP100, DTX3L, AKR1C1, CTSA, TYMS, DHFR2, NAGA, MMP14, IFIT1, MX1, NEFL, MCM5, TNC, STAT2, SPP1, LMCD1, DPP7, OSTF1, PODXL, DHFR,
MX2, H6PD, VSNL1, CLSTN1, TENM2, PALM2AKAP2, VLDLR, ANLN, PARP10, ANXA2, PTPRE, VPS29, GUSB, AMDHD2, MANBA, ACTN4, TACC3, NUSAP1, GPC1, B2M, UCHL3, MRC2, CASP1, TXNIP, PARP9,
STAT1, GAA, LPL, TAP2, KRT2, AGA, IFIT2, ITGA3, SMYD2, PGK1, TRIM21, LGMN, NDRG1, RNASET2, BANF1, DST, EPHA2, UPP1, SPTBN2, SYNJ2, INS, UBE2L6, PGM2L1, LDLR, KRT10,
KCTD12, MCM2, CPQ, GALNS, CSRP1, IFIT1B, EPS8, TCEAL3, IDS, ENO2, GOLIM4, LRP1, SGSH, MDK, DBI, CD70, MCM4, ALB, EXTL3

Gene set: PMC5295240-marinedrugs-15-00020.nxml--The 55 Up-Regulated Proteins Expressed More Than 2 Folds 1 FDR
Study: PMC5295240
